# ABaraappp

Organism: Caenorhabditis elegans
Source: WormBase anatomy annotations

embryonic cell

Genes expressed here (8):
- egl-18 (Putative transcription factor egl-18): WBPaper00004833
- elt-6 (Transcription factor elt-6): WBPaper00004833
- hcp-3 (Histone H3-like centromeric protein hcp-3): uncertain, WBPaper00005281
- hlh-2 (Helix-loop-helix protein hlh-2): WBPaper00002826
- nhr-2 (Nuclear hormone receptor family member nhr-2): uncertain, WBPaper00002779
- pes-1 (Forkhead box protein pes-1): WBPaper00001926
- pha-4 (Defective pharyngeal development protein 4): WBPaper00040986; WBPaper00031983
- ref-1 (Regulator of fusion ref-1): WBPaper00027000

Genes expressed here: WBPaper00040986 (15):
C25D7.10, ceh-21, cnd-1, die-1, egl-27, hlh-1, isw-1, lin-26, lsy-27, madf-10, myrf-2, nfyb-1, pbrm-1, sdz-28, sup-37

Identifier: WBbt:0006064
Parent terms: is a embryonic cell
